# PMC6977700-aging-12-102667-s004..xlsx-Stage3-The Identified 641 Dysregulated LmiRM-CTs In Stage 3 Of MI 1 Month After MI Using Our Method MITF

Organism: Homo sapiens
Source: Enrichr library Rummagene transcription factors
Set type: gene sets mined from supplementary tables of open-access papers
Resource: https://rummagene.com/

Genes (374):
ABR, ACAP2, ACTA1, ACTL6A, AGO1, AGO2, AHCTF1, AKAP17A, AKAP17BP, AKT3, ALDH5A1, ALDOA, AMD1, AMMECR1L, ANP32E, APPL1, ARHGAP1, ARL8B, ARPP19, ASCC3, ATE1, ATG2A, ATM, ATP13A1, ATP2B1,
ATXN2, ATXN2L, BAG6, BCL7B, BIRC6, BIRC8, BNIP2, BRD4, BRPF3, BTBD9, BTF3L4, BTLA, CARD10, CARM1, CCDC186, CCNG1, CCNT2, CDC34, CDKN1B, CDV3, CEP135, CEP170B, CEP20, CHD1, CHURC1,
CIC, CIZ1, CLCC1, CLPTM1, CNOT2, CNTRL, COPS2, CORO7, CPTP, CRTC2, CSDE1, CUEDC2, CUL3, CYP26B1, CYRIB, DCUN1D1, DDX18, DEDD2, DENND4B, DHX33, DHX9, DICER1, DNM1L, DNTTIP2, DOT1L,
DSTYK, DVL3, ECHDC1, ECSIT, EDC4, EFCAB14, EIF4A2, EIF4G2, ELF4, ELMOD2, ERGIC2, EWSR1, FAM91A1, FASN, FBRS, FBXL18, FHIP2B, FIZ1, FKBP8, FLNB, FZD9, G2E3, GABPB1, GANAB, GDPD5,
GGA3, GID8, GOLGA1, GOLGA4, GOLT1B, GOSR2, GPATCH2L, GRAMD1A, GRIK3, GTPBP2, GYS1, HAT1, HAUS6, HBP1, HBS1L, HCFC1, HDAC10, HIC2, HIF1A, HLX, HMGB1, HNRNPA3, HNRNPDL, HNRNPK, HNRNPU,
HNRNPUL1, HOOK3, HSP90AA1, HSP90AA4P, HSPA8, IFNAR1, IL6R, IPO8, IPPK, IQSEC1, IRF2BP2, ISY1, ISY1-RAB43, ITPR2, KCNK6, KCTD21, KDELR1, KDM1A, KIAA0930, KIAA1143, KIFAP3, KLC2, KLHL15, KMT2D, KPNA1,
KRABD5, KRAS, LARP1, LBR, LIMK1, LRRC40, LSAMP, LSM6, LY6G5B, MAP2K3, MAP2K7, MAP3K14, MAP3K2, MAP3K3, MAPK6, MAT2A, MAT2B, MATCAP1, MAVS, MBNL1, MFSD11, MGAT4A, MIB1, MIDEAS, MIDN,
MIMS1, MKNK2, MLF2, MMS22L, MNT, MOB1A, MON1B, MRPS25, MT-CO1, MT-CO2, MTAP, MTF1, MTO1, MTX3, NAA15, NAA20, NAA35, NACC1, NCKIPSD, NCOR2, NFATC1, NFATC2IP, NFIC, NFKB1, NIPBL,
NKIRAS2, NOLC1, NUCKS1, ORAI1, ORC4, OSTM1, OXR1, PAXBP1, PBX2, PCIF1, PCMTD1, PDE12, PFN1, PGM3, PIGO, PIGS, PIP5K1C, PKM, PLAGL2, PLD3, PLEKHA3, PLXNB2, PLXND1, POLL, POLR3A,
POU2F2, PPID, PPIL3, PPIL4, PPME1, PPP1CC, PPP2R1A, PRIM2, PRORP, PRRC2A, PSMA3, PTAR1, PTGES3, PWP2, RAB3GAP2, RANBP6, RASA2, RAVER1, RB1, RBCK1, RBM12B, RBM34, REXO1, RHBDF2, RIF1,
RLIM, RNF123, RNF187, RNF44, RNMT, RO60, RPL7A, RPL9, RPS3A, RRP15, RRP1B, RTCA, SCAMP2, SEC22A, SERINC1, SETD5, SF3A1, SFT2D3, SFXN1, SGTB, SH2B3, SH3GLB1, SHISA5, SHOC2, SKI,
SLC25A44, SLC35A4, SLC39A13, SLC4A2, SLC5A6, SLC6A16, SMU1, SNX6, SP100, SPCS3, SPIN1, SPOPL, SRCAP, ST13, ST13P4, ST13P5, STAU1, STIM1, STK11IP, STK4, STK40, STRN3, STX7, SUGT1, SUPT16H,
SUZ12, SYF2, SYNE2, SYNJ2BP, TAB2, TAF9, TAPBP, TAX1BP1, TBC1D15, TBL1XR1, TESK1, TET3, TGFBR2, TMED5, TMEM127, TNFSF12, TNFSF12-TNFSF13, TNPO1, TNRC6B, TOR1AIP2, TOR2A, TP53, TPP1, TPP2, TRAT1,
TRIOBP, TRIP12, TSC2, TUBB, UBE2Q2, UBN2, USO1, USP15, USP16, USP3, USP35, USP37, USP47, UTRN, VAT1, VPS13C, VPS26A, WDR12, WDR33, XIAP, XPNPEP3, XRCC1, YIPF6, YTHDC1, ZBTB24,
ZBTB7A, ZC3H11A, ZC3H11B, ZC3H18, ZCCHC8, ZFYVE16, ZMYM2, ZNF117, ZNF385A, ZNF426, ZNF490, ZNF595, ZNF609, ZNF644, ZNF689, ZNF708, ZNF716, ZNF718, ZNF726, ZNF728, ZNF732, ZNF770, ZNF90, ZSCAN29

Study: PMC6977700
